Transcription factor: ZNF385D (zinc finger protein 385D)
Species: Homo sapiens
Database: ChEA3 tissue library, brain
Content: genes co-expressed with the factor in samples of this tissue

Co-expressed genes (300):
SGIP1, KCNJ6, KIF3A, SLC2A13, PCLO, PPFIA2, CPEB3, RIMS2, GLRA3, ATP8A2, ANK3, CADM2, SCN2A, SYT1, NEGR1, DYNC1I1, CACNB4, MFSD6, LSAMP, ERC2, KRT222, NRXN1, ARFGEF3, HTR2A, MYO5A,
STXBP5, RTN4, OPTN, ELAVL2, FRY, DCLK1, SMARCA2, GRIN2B, KCNH5, RAB3C, MEF2C, FUT9, NAP1L2, ATP6V1A, CELF4, FRRS1L, CDH8, PLCB1, KCNB1, UNC13C, ATP6V1B2, DNAJC6, FRMPD4, EPS15, PRKACB,
CCDC85A, HCN1, DPP6, GRIK2, FGF12, RABGAP1L, SCN3A, FBXW7, CHRM3, ACSL6, GPR26, SLITRK4, TMOD2, PAK3, GRIN2A, GRIA2, KCNMA1, NCOA7, XKR4, RIMS1, SCN3B, GABRB2, DLG2, CNTN1, SAMD12,
SNX10, PPM1K, ANK2, ABCA5, DOK6, DNM3, PREPL, CACNA2D1, CREG2, RUNDC3B, GABRG2, PEX5L, ARHGAP20, DOCK3, RIMBP2, CDKL5, LONRF2, SLC4A10, FLRT2, CHL1, ELMOD1, TTLL7, PGM2L1, GUCY1B1, KALRN,
SCN8A, OLFM3, GRM7, STXBP5L, REPS2, C11orf87, SLC7A14, RGS7BP, NAPB, RP3-403A15.5, LRFN5, ERICH3, PCDH7, NBEA, KIF5C, SH3GL3, KPNA5, GPR155, HECW1, NSF, RETREG1, PCDH10, NTRK3, BTBD8, TRPC5,
UNC80, MYCBP2, AAK1, CEP126, HERC1, CSRNP3, SV2B, PPP2R2B, CNTN4, SLC8A1, HIVEP2, TMEM132B, LRRTM2, HSPA12A, PLCXD3, AJAP1, RCAN2, GRIA3, FAM135B, GLS, KCTD16, KCND3, NAP1L5, ZYG11B, CYP4X1,
CAMSAP2, CLASP2, SLC16A7, NALF1, ANKS1B, KIAA0319, FGF14, PRKCB, GRM5, GABRB1, GCC2, MYRIP, YWHAG, CPEB4, GABRA2, GPRASP1, LMBRD2, AKAP6, JAKMIP1, PLCXD2, MAPRE2, GABRA1, UNC13A, CLVS2, TRHDE,
TSPYL1, B4GALT6, CALM1, PDE4DIP, KCNV1, VSTM2A, DGKE, LRRC7, GABBR2, ITPR1, GPM6A, HTR1F, SNCA, APBA1, VWC2, PIK3R1, KIF21A, VSNL1, NRXN3, CALN1, AKAP11, CD47, SERINC1, SCN1A, DLGAP1,
SGSM1, ADAM22, SLC1A1, ALDH1A1, OXR1, PDE8B, LDLRAD4, MAP2, TAOK3, KCNIP4, ADGRB3, MICU3, SATB2, CBLN2, ZNF25, LPGAT1, UBR3, GABRA4, HS6ST3, MYT1L, DGKI, ATP9A, SORL1, NPTN, GABRB3,
KCNC2, SPTBN1, ATP2B1, ST8SIA3, NALCN, RTN1, ERBB4, TBC1D8B, KLC1, ATP2B2, MIGA1, SULT1B1, PRKCE, CNKSR2, INPP4A, SNAP91, FMN1, IPCEF1, RGS4, RAB6A, KCNA2, PLPPR4, MAP7D2, MTMR7, ARHGAP26,
PURA, TMX4, CDS2, STEAP2, ATP6V0A1, CSMD3, UHMK1, MAGI2, MYO9A, HECW2, TRIM2, SLC9A6, SYNE1, CDK14, PRKAR2B, SV2C, KSR2, KCNQ5, SYT16, ADCY2, RBFOX1, NAPG, SERPINI1, ARHGEF9, MAP2K4,
SLC24A2, DNAJB14, AHI1, GFOD1, ANKRD12, GNG3, MTUS2, PPM1A, SYTL2, PSD3, DLGAP2, MAP3K5, SHISA9, SYNGR3, PJA2, SVOP, GUCY1A2, ARHGEF12, MOAP1, INPP4B, NR3C2, ATP2B3, PID1, CYLD, SERINC3
